GO term: heart formation
Species: Xenopus laevis
Database: Gene Ontology annotations
Description: The developmental process pertaining to the initial formation of the heart from unspecified parts. This process begins with the specific processes that contribute to the appearance of the heart field and the arrival of cardiac neural crest to the heart region. The process ends when the structural rudiment is recognizable.
Identifier: GO:0060914
Parent terms: is a animal organ formation; part of heart morphogenesis
Aspect: biological process
Evidence codes: IMP mutant phenotype

Genes annotated directly (1):
- wnt11b.L (wingless-type MMTV integration site family, member 11B L homeolog): acts upstream of or within, IMP PMID:12167861
